# Galloway-Mowat syndrome 3

Organism: Caenorhabditis elegans
Source: Alliance of Genome Resources disease annotations
Evidence codes: IEA electronic annotation

A Galloway-Mowat syndrome that has material basis in homozygous or compound heterozygous mutation in the OSGEP gene on chromosome 14q11.

Associated genes (1):
- Y71H2AM.1 (N(6)-L-threonylcarbamoyladenine synthase): implicated via orthology, IEA based on OSGEP (Hsa), Tcs3 (Dme)

Identifier: DOID:0080245
Synonyms: GAMOS3; OSGEP-RELATED CONDITION
Parent terms: is a autosomal recessive disease; is a Galloway-Mowat syndrome
